# ZNF213 (zinc finger protein 213)

Organism: Homo sapiens
Source: ChEA3 tissue library, adipose
Content: genes co-expressed with the factor in samples of this tissue

Co-expressed genes (300):
EPN1, BICRA, CHERP, CNOT3, SCAMP4, NCOR2, MLLT1, LMF2, MARK4, RABL6, PELP1, TSC2, NDOR1, RANBP3, DNM2, ATN1, MEN1, PTPN23, ZNF865, LRCH4, TAB1, C19orf47, FZR1, FOXP4, ENTREP3,
SGTA, ATP6V0C, INPPL1, SNAPC4, ZDHHC8, MGRN1, FBRSL1, TCF3, NELFA, RHOT2, CAMTA2, ZNF775, EHD2, ATP13A2, SCAF1, ATG9A, HSD17B1, UBA1, CIZ1, TICAM1, WIZ, MED25, PLXNA3, APBA3, PRR12,
TCEA2, PTOV1, ATXN2L, FBRS, CCDC120, GAK, TCF25, SF3A2, FLYWCH1, SCRIB, PRKCSH, RFX1, NOC4L, ANKRD11, ARHGDIA, ARHGAP1, WBP2, BAHCC1, LTBP3, ZNF362, INTS11, RABEP2, ZDHHC12, CTB-50L17.10, KLHL17,
CACNB3, GGA3, KRABD3, PIP5K1C, CDC42EP1, INPP5E, ZNF707, RAB11B, ZBTB7A, HDAC10, FAAP20, CPSF1, PIGQ, INTS1, CCDC97, ZFPM1, HMG20B, SGSH, ARHGAP33, LRSAM1, PPDPF, ANKS3, NELFB, MED24, MIB2,
ZDHHC1, TRIM11, CEP131, DENND6B, PIDD1, SCNN1D, RAI1, MAP2K7, ATP13A1, PPP6R1, DVL3, SAMD4B, CRTC1, HCFC1, RAVER1, DMWD, PIAS3, RPAP1, LRP10, TGFB1I1, BTBD2, NECTIN2, OTUD5, SETD1A, SMPD4,
MAP3K10, RAB11FIP3, RAB3IL1, ZC3H3, GATAD2A, REEP4, DAGLA, CAPN10, FHIP2B, CHTF18, SAFB, SHKBP1, LRWD1, CLCN7, GIT1, MED15, HNRNPUL1, NFKBIB, ABCA2, PPP1R12C, PPIL2, NYAP1, CIC, IDUA, ZMIZ2,
UCKL1, ESS2, FIZ1, BCL9L, SMARCA4, TMEM259, CORO1B, PPP2R3B, YJEFN3, GTF2IRD1, CACTIN, PLCD3, ZNF282, DDX54, NUMBL, TRMT2A, DCAF15, CCDC61, SIX5, ALDH16A1, KLHDC4, MTA1, TMEM8B, FAM234A, CTF1,
SYDE1, PFKL, UPF1, ULK1, RELA, MED22, TAF6, ZNF703, CSNK1G2, LZTR1, GORASP2, PITPNM2, OSBPL5, ZNF467, C1orf159, EIF4G1, PAK4, PTBP1, BAIAP2L2, EXD3, RBCK1, KHSRP, SYNGAP1, GNA11, RUSC1,
TMEM175, STK11IP, TELO2, PPP1R26, PCSK4, ERF, RBM42, RFNG, CYB5R3, DPH1, SH3GL1, XRCC1, KATNB1, SYVN1, CCDC92, TSC22D4, CCDC124, GNB2, ADGRA2, ZNF628, GTPBP3, ZNF579, TBKBP1, BAG6, TMEM184B,
SAFB2, ACTMAP, PHRF1, RTKN, STRN4, ZC3H18, NPHP4, SCYL1, RIPOR1, COASY, IFT140, POLR2A, TBC1D17, TOLLIP, PCGF2, CELSR3, AXIN1, POM121, AC005077.14, RBM10, PIEZO1, ZNF598, INF2, RNPEPL1, POM121C,
POLRMT, CLCN2, DBN1, TMEM39B, RNF126, EVI5L, CXXC1, PACS2, GMEB2, PDE4A, AP3D1, SLC38A10, KCNQ4, PTMS, LEMD2, CCNK, GGT5, MOSPD3, TCOF1, PRRC2A, GTF2F1, TCF7L1, UBE2J2, SLC75A1, ARSA,
ZFPL1, MUS81, ACTN4, ARAF, PCNX3, DLGAP4, CCDC102A, GLIS2, ZFYVE28, CEACAM19, SSBP4, PLXND1, DMPK, TAPBP, IFFO1, UBXN6, DYRK1B, RNF208, HSPB1, CUX1, MTSS2, ZBTB17, MAP7D1, RTL8C, KIFC3
